Organism: Mus musculus
Source: SMPDB, Enrichment Map gene sets
Note: members projected from human orthologs

Genes (37):
- Ada (adenosine deaminase)
- Adcy2 (adenylate cyclase 2)
- Adsl (adenylosuccinate lyase)
- Adss2 (adenylosuccinate synthase 2)
- Ak1 (adenylate kinase 1)
- Ampd1 (adenosine monophosphate deaminase 1)
- Aprt (adenine phosphoribosyl transferase)
- Atad1 (ATPase family, AAA domain containing 1)
- Atic (5-aminoimidazole-4-carboxamide ribonucleotide formyltransferase/IMP cyclohydrolase)
- Dguok (deoxyguanosine kinase)
- Entpd5 (ectonucleoside triphosphate diphosphohydrolase 5)
- Entpd8 (ectonucleoside triphosphate diphosphohydrolase 8)
- Gart (phosphoribosylglycinamide formyltransferase)
- Gda (guanine deaminase)
- Gmpr (guanosine monophosphate reductase)
- Gmps (guanine monophosphate synthetase)
- Gucy1a2 (guanylate cyclase 1, soluble, alpha 2)
- Gucy1b1 (guanylate cyclase 1, soluble, beta 1)
- Guk1 (guanylate kinase 1)
- Hprt1 (hypoxanthine phosphoribosyltransferase 1)
- Impdh1 (inosine monophosphate dehydrogenase 1)
- Itpa (inosine triphosphatase (nucleoside triphosphate pyrophosphatase))
- Nme6 (NME/NM23 nucleoside diphosphate kinase 6)
- Nt5c2 (5'-nucleotidase, cytosolic II)
- Nudt2 (nudix hydrolase 2)
- Nudt5 (nudix hydrolase 5)
- Paics (phosphoribosylaminoimidazole carboxylase, phosphoribosylaminoribosylaminoimidazole, succinocarboxamide synthetase)
- Pde10a (phosphodiesterase 10A)
- Pde4d (phosphodiesterase 4D, cAMP specific)
- Pfas (phosphoribosylformylglycinamidine synthase (FGAR amidotransferase))
- Pnp (purine-nucleoside phosphorylase)
- Ppat (phosphoribosyl pyrophosphate amidotransferase)
- Prps1l1 (phosphoribosyl pyrophosphate synthetase 1-like 1)
- Rrm1 (ribonucleotide reductase M1)
- Rrm2 (ribonucleotide reductase M2)
- Txn1 (thioredoxin 1)
- Xdh (xanthine dehydrogenase)

Pathway: Gout or Kelley-Seegmiller Syndrome
Identifier: SMP0000365
